Kinase: TBK1 (TANK binding kinase 1)
Organism: Homo sapiens
Source: KEA3, BioGRID 2021 library
Content: binding partners from BioGRID

Interacting proteins (192):
AGO2, AKT1, ANKRD28, APBA3, APP, ATG16L1, ATG9A, AZI2, BBOX1, BICD1, BICD2, BMPR1A, BRD1, BTRC, CALCOCO2, CCDC8, CDC37, CDC42BPG, CDK5RAP2, CEP128, CEP135, CEP152, CEP44, CEP63, CLEC14A,
CNOT9, CNTRL, CNTROB, CTNNBL1, CUL1, CYLD, DCP1A, DNAJA1, DNAJA2, DPCD, DTX4, DYRK2, EGFR, EGLN3, ESR1, ESR2, EXOC2, EXOC7, FMR1, FXR2, GARRE1, GOLGA3, GSK3B, HDAC2, HERC2,
HERPUD1, HIF1AN, HMMR, HNRNPL, HOOK1, HSP90AA1, HSP90AA2P, HTRA2, ICOS, IFIT3, IKBKE, IKBKG, IMMP1L, IMMP2L, IRF3, IRF7, LATS2, LETM1, LGALS3, LGALS3BP, LMBR1L, LZTS2, MAP1LC3B, MARF1, MAVS,
MBP, MCM2, MED4, MEX3B, MIB1, MIB2, MTOR, MTPAP, NCK1, NCOA2, NEDD4, NFKB1, NFKB2, NFKBIA, NHLRC2, NIN, NINL, NLRP4, NTRK1, OBI1, ODF2, OFD1, OPTN, PATL1, PBXIP1,
PELI1, PHIP, PLEKHA4, PLK1, PPP6C, PPP6R1, PPP6R2, PRKN, PROS1, PRPF19, PTPRD, RB1CC1, RBBP5, REL, RELA, RIGI, RIPK1, RNF11, RNF123, RNF128, RNF144B, RNF214, RNF31, RPS6KB1, RPTOR,
RRAGD, RUVBL2, SAMD4B, SASS6, SCLT1, SIRT2, SKP1, SMCR8, SMURF1, SOCS3, SQSTM1, SRC, SSX2IP, STAU1, STIL, STING1, STX11, STX12, STX19, STX3, SYK, TANK, TAX1BP1, TBK1, TBKBP1,
TICAM1, TLR3, TLR4, TLR9, TNF, TNFAIP3, TNFRSF1A, TNIP1, TNIP2, TNRC6A, TNRC6B, TNRC6C, TOMM70, TRAF1, TRAF2, TRAF3, TRAF3IP2, TRAF5, TRAF6, TRAIP, TRIM10, TRIM14, TRIM21, TRIM23, TRIM26,
TRIM27, TRIM9, TSC2, TXLNA, TXLNB, TXLNG, ULK1, USP1, USP2, WDR48, WHRN, XIAP, XPO1, YAP1, YWHAE, ZC3H12A, ZFP36
